TOR1B
Homo sapiens, miEAA, miRTarBase mature

microRNAs (68):
hsa-miR-105-5p, hsa-miR-1180-5p, hsa-miR-1185-5p, hsa-miR-1224-3p, hsa-miR-1224-5p, hsa-miR-125a-3p, hsa-miR-1283, hsa-miR-1288-5p, hsa-miR-152-5p, hsa-miR-182-3p, hsa-miR-192-5p, hsa-miR-215-5p, hsa-miR-218-2-3p, hsa-miR-219a-1-3p, hsa-miR-224-3p, hsa-miR-25-3p, hsa-miR-26b-5p, hsa-miR-3159, hsa-miR-3167, hsa-miR-3174, hsa-miR-32-5p, hsa-miR-3605-5p, hsa-miR-363-3p, hsa-miR-367-3p, hsa-miR-3671,
hsa-miR-3679-5p, hsa-miR-371a-5p, hsa-miR-371b-5p, hsa-miR-372-5p, hsa-miR-373-5p, hsa-miR-377-5p, hsa-miR-3915, hsa-miR-3934-5p, hsa-miR-4286, hsa-miR-4330, hsa-miR-455-3p, hsa-miR-4689, hsa-miR-4758-3p, hsa-miR-500a-3p, hsa-miR-5100, hsa-miR-522-3p, hsa-miR-5571-3p, hsa-miR-571, hsa-miR-597-3p, hsa-miR-607, hsa-miR-6086, hsa-miR-6090, hsa-miR-616-5p, hsa-miR-6499-3p, hsa-miR-6516-5p,
hsa-miR-658, hsa-miR-6715a-3p, hsa-miR-6715b-3p, hsa-miR-6736-3p, hsa-miR-6768-5p, hsa-miR-6854-5p, hsa-miR-6858-5p, hsa-miR-7114-3p, hsa-miR-764, hsa-miR-767-5p, hsa-miR-7846-3p, hsa-miR-7853-5p, hsa-miR-7973, hsa-miR-8485, hsa-miR-876-5p, hsa-miR-888-5p, hsa-miR-92a-3p, hsa-miR-92b-3p
